adenine phosphoribosyltransferase activity
Caenorhabditis elegans, Gene Ontology annotations

Catalysis of the reaction: AMP + diphosphate = adenine + 5-phospho-alpha-D-ribose 1-diphosphate.

Identifier: GO:0003999
Parent terms: is a purine phosphoribosyltransferase activity
Aspect: molecular function
Evidence codes: IBA biological aspect of ancestor; IEA electronic annotation

Genes annotated directly (1):
- aprt-1 (Adenine phosphoribosyltransferase): enables, IEA; IBA
